# Fetal Diseases

Organism: Mus musculus
Source: Rat Genome Database disease ontology annotations
Further genes annotated only to more specific terms: 340
Evidence codes: IMP mutant phenotype; ISO sequence orthology

Pathophysiological conditions of the FETUS in the UTERUS. Some fetal diseases may be treated with FETAL THERAPIES.

Genes annotated directly (4):
- Chuk (conserved helix-loop-helix ubiquitous kinase): ISO from CTD PMID:10195895
- Prkcb (protein kinase C, beta): ISO PMID:15496608
- Nos2 (nitric oxide synthase 2, inducible): IMP PMID:19283362
- Prss8 (serine protease 8 (prostasin)): ISO from CTD PMID:22705055

Identifier: DOID:9001984
Synonyms: Embryopathies; Embryopathy; Fetal Disease
Parent terms: is a Congenital, Hereditary, and Neonatal Diseases and Abnormalities; is a Pregnancy Complications
Child terms with annotated genes: fetal alcohol spectrum disorder (46); chorioamnionitis (10); fetal encasement syndrome (1); hemolytic disease of the fetus (80); meconium aspiration syndrome (6); Megaduodenum (8); Fetal Growth Retardation (175); Fetal Macrosomia (11); Fetal Nutrition Disorders (6); Nuchal Cord (8); Fetal Inflammatory Response Syndrome (1); Multiple Pterygium Syndrome, Lethal Type (3); Fetal Hypoxia (8); Pyelectasis (20); Diabetic Embryopathy (1)
